# ATOH7 (atonal bHLH transcription factor 7)

Organism: Homo sapiens
Source: ChEA3 tissue library, cervix
Content: genes co-expressed with the factor in samples of this tissue

Co-expressed genes (300):
RP11-480G7.2, GGTA2P, CTC-360J11.4, KLHL31, HNRNPA1P16, UQCC5, AC002310.10, ZNF594, KHDC4, OR10AD1, SUB1P2, FBXO22, EDDM3B, PNN, SIRT4, SDCBPP2, RP11-573D15.1, RPL6P9, RANBP3L, PTP4A2P1, PFN4, KITLG, CPB2, XRCC2, CCDC54,
ZBTB26, EEF1DP5, ZNF816-ZNF321P, FUBP1, EPM2AIP1, CBY3, ATP6V1G2, SLC16A6P1, DIO2, RHEBP2, ZNF207, ZRANB2, RP11-546B8.6, MRPL15P1, ATP5F1AP10, TRIM52, XXBAC-BPG34I8.3, CTAGE1, RP11-631M21.7, RP11-19N8.6, CIAO1, LRRC46, AC231657.1, GAPDHP76, RPS3AP2,
RP11-29H23.7, RP11-577H5.1, OR1F12P, PTAR1, DYNLT2, LUC7L3, RP11-673D15.9, MEMO1P1, ZNF121, RBM26, RIMBP3C, RP11-562I5.2, CRIP1P3, AC020915.2, CTAGE7P, CPSF6, CHML, RBAK, SUMO2P17, MTERF2, RP11-562I5.1, RNPC3, RHEBP1, VN2R17P, MAGOH2P,
RPL32P3, RP5-882O7.4, ZNF37A, RP13-492C18.2, CCNYL2, CTD-2587H24.1, PNISR, CFAP52, ABCD3, PURB, PHF7, GAPDHP15, TCERG1, RP11-479O9.3, FCF1P10, RP11-30H9.1, AC006130.4, RP11-417N10.3, CDYL2, SLF1, JPH4, PFKFB2, RP11-10I6.2, RP11-78F17.3, ARGLU1,
CBX3P4, DENND11, ZFP62, CALN1, ZNF831, FBXO9, PRKAA2, SH3GL2, RP11-266L9.3, RP11-648M2.1, RANBP6, TASOR2, RP11-56L13.4, PLK2, ATP6V0E1P3, MYSM1, PKN2, RLIM, RP11-467H10.1, PDE4D, MTX3, SHOX2, TEX15, RBM12B, RABGGTB,
SAGE1, PAICSP5, ZZZ3, PTPRM, ZC3H11A, SRSF1, SRSF11, ALG9, AC008155.2, AC013267.1, MAT2A, FBXO43, QRSL1P2, HNRNPU, AC090945.1, NEU3, SYT15, RP4-675G8.3, DHRS4L1, PRKD3, EEIG2, TEX2, RP13-492C18.1, ACSBG2, PHOSPHO2,
PMS2P3, CMTM4, TRMT13, LUC7L2, POLG2, NKTR, ZDHHC23, ZNF589, HOXD11, CDC27P2, PDSS1P2, ZNF749, NDUFAF7, C9orf43, PPDPFL, C7orf25, RPL31P59, ANKRD31, ZBED5, POC1B-GALNT4, RP11-648L3.1, RBM45, BRINP3, FAM185BP, EFCAB7,
AC024937.6, PLEKHA8P1, WDR43, RP11-291C6.1, HMGB1P7, RP11-141C7.3, KLF14, SNAP25, RP5-1065J22.4, RP11-835E18.4, VHL, RP11-77B22.1, EEF1E1P1, ZBED8, COQ2, SEC22C, GTF2IP14, POTEF, IGHVIII-44, RP11-163E9.1, HNRNPDL, ARHGAP21, PRPF38B, ZGRF1, ADAT2,
TASOR, ZNF77, CKMT1A, EEF1AKMT2, TTC41P, EZH2, IP6K2, ZNF789, C11orf71, OOSP1P1, LYRM9, RP11-110I1.5, SCN1A, TLCD4-RWDD3, USP45, SEC61A2, ZSCAN9, AC023347.2, MAGEA12, ZKSCAN8P1, CKMT1B, ZNF678, CELF1, TPD52L1, CTB-52I2.4,
H3C9P, ZNF266, RP11-466G12.2, PPP4R3B, RPL7P17, DSCR8, LANCL1, RSAD1, RP11-203L2.3, ACTG1P24, CCNE1, SYPL2, ELL3, RPL36AP43, PABIR1, RP11-834C11.12, TRMT61B, METAP1D, CRKL, RNF169, CCT6A3P, CDC27, PAXBP1, ELK4, SUV39H2,
GNL3, ZNF680, RP3-405J10.5, GOLGA4, RP11-241F15.1, SETD6, SERBP1, FAM185A, BCL6B, CD19, SAGE4P, TAS2R63P, SETD2, ZNF572, DHRS11, ADCY10, DCAF4L2, PTCD3, RPUSD3, NEPNP, HOXD10, ZNF587, NUDT13, DNAAF11P1, PKDREJ,
HOXC4, RP11-265B8.5, RRP1B, ZNF326, ASB9P1, CDC7, CCAR1, BMI1, HSBP1L1, PANK3, DDX17, ZBTB33, RP11-520B13.8, CRYGS, TIGD2, C5orf47, CCDC87, AP000705.8, TRAF5, RPS27P25, RP11-432B6.1, TUBE1, DMAP1, BBX, CENPF
